Organism: Homo sapiens
Source: Enrichr library Rummagene transcription factors
Set type: gene sets mined from supplementary tables of open-access papers
Resource: https://rummagene.com/

Genes (24):
STAT3, JAK2, NFATC1, STAT1, IFNG, TLR4, NFATC2, JAK1, TICAM1, TICAM2, NFATC3, MYD88, TLR9, TLR2, BATF, TRAF6, IFNGR2, TIRAP, BATF2, BATF3, CSNK2A1, CSNK2A3, IFNGR1, RELA

Set: PMC8140183-CTM2-11-e431-s003.docx-0-NFKB1 NFKB1
Study: PMC8140183
